Small Epididymis (MP:0004930)
Mus musculus, Enrichr library KOMP2 Mouse Phenotypes 2022

Set type: genes associated with a phenotype
Resource: https://www.mousephenotype.org/

Genes (10):
- Pck2 (phosphoenolpyruvate carboxykinase 2 (mitochondrial))
- Ube2j2 (ubiquitin-conjugating enzyme E2J 2)
- Syce2 (synaptonemal complex central element protein 2)
- Fbrsl1 (fibrosin-like 1)
- Psma8 (proteasome subunit alpha 8)
- Dbndd2 (dysbindin domain containing 2)
- Itpr1 (inositol 1,4,5-trisphosphate receptor 1)
- Mvk (mevalonate kinase)
- Baz2a (bromodomain adjacent to zinc finger domain, 2A)
- Gal3st1 (galactose-3-O-sulfotransferase 1)
